Cnot1
Mus musculus, miEAA, miRTarBase mature

microRNAs (2):
- mmu-miR-15a-5p
- mmu-miR-19b-3p
